Pathway: Plasminogen activating cascade
Species: Homo sapiens
Database: PANTHER Pathway, Enrichment Map gene sets
Identifier: P00050

Genes (15):
FGA, SERPINE1, MMP1, SERPINF2, MMP9, LPA, MMP3, MMP13, PLAT, SERPINB2, PLAUR, PLAU, FGG, PLG, FGB
